# Trichorrhexis nodosa

Organism: Homo sapiens
Source: Human Phenotype Ontology gene annotations

Trichorrhexis nodosa is the formation of nodes along the hair shaft through which breakage readily occurs. It is thus a focal defect in the hair fiber that is characterized by thickening or weak points (nodes) that cause the hair to break off easily. The result is defective, abnormally fragile hair.

Genes with this phenotype in their diseases (14):
- AARS1 (alanyl-tRNA synthetase 1): trichothiodystrophy 8, nonphotosensitive (OMIM:619691, 1/2)
- ASL (argininosuccinate lyase): Argininosuccinic aciduria (ORPHA:23, occasional); argininosuccinic aciduria (OMIM:207900)
- CLCN6 (Cl-/H+ antiporter 6): neuronal ceroid lipofuscinosis 15 (OMIM:619173, 1/3)
- ERCC2 (ERCC excision repair 2, TFIIH core complex helicase subunit): trichothiodystrophy 1, photosensitive (OMIM:601675, 11/11)
- GJA1 (gap junction protein alpha 1): Autosomal dominant palmoplantar keratoderma and congenital alopecia (ORPHA:1010, occasional)
- GTF2H5 (general transcription factor IIH subunit 5): trichothiodystrophy 3, photosensitive (OMIM:616395, 1/1)
- HEPHL1 (hephaestin like 1): pili torti-developmental delay-neurological abnormalities syndrome (OMIM:261990, 1/1)
- KDF1 (keratinocyte differentiation factor 1): ectodermal dysplasia 12, hypohidrotic/hair/tooth/nail type (OMIM:617337, 1/6)
- KRT25 (keratin 25): wooly hair, autosomal recessive 3 (OMIM:616760)
- MPLKIP (M-phase specific PLK1 interacting protein): trichothiodystrophy 4, nonphotosensitive (OMIM:234050, 1/1)
- PORCN (porcupine O-acyltransferase): Focal dermal hypoplasia (ORPHA:2092, frequent)
- SKIC2 (SKI2 subunit of superkiller complex): Trichohepatoenteric syndrome (ORPHA:84064, frequent); trichohepatoenteric syndrome 2 (OMIM:614602, 6/6)
- SKIC3 (SKI3 subunit of superkiller complex): trichohepatoenteric syndrome 1 (OMIM:222470, 22/22); Trichohepatoenteric syndrome (ORPHA:84064, frequent)
- SPINK5 (serine peptidase inhibitor Kazal type 5): Netherton syndrome (OMIM:256500, 3/13); Netherton syndrome (ORPHA:634, frequent)

Identifier: HP:0009886
Parent terms: is a Abnormal hairshaft morphology
